regulation of cGMP biosynthetic process (GO:0030826)
Caenorhabditis elegans, WormEnrichr library Coexpression Predicted GO Biological Process 2018

Set type: genes predicted for the term from their co-expression with genes already linked to it

Genes (200):
klu-2, lgc-39, marc-5, rga-6, aat-5, unc-10, grk-2, cpna-5, eat-6, tag-180, tyra-3, acy-2, egl-47, nep-2, tom-1, ccb-1, pck-1, snt-4, mod-1, nlp-14, unc-18, lgc-46, lgc-30, egl-19, nlg-1,
mec-1, egl-21, jnk-1, npr-3, dop-6, unc-80, saeg-1, npr-16, unc-2, pdfr-1, slo-2, ist-1, kcc-2, clip-1, npr-28, unc-11, npr-27, unc-9, ceh-14, cpna-4, cwp-5, M03C11.1, unc-32, unc-64, mgl-2,
glc-3, camt-1, tpa-1, ubc-8, tbc-8, ckk-1, nkb-1, snt-3, flp-13, K09E9.4, scd-2, sol-1, flp-1, jph-1, gcy-28, tub-2, sng-1, odr-3, lin-14, hda-4, kin-1, madd-4, lite-1, dkf-2, twnk-1,
cdka-1, daf-4, egl-10, snt-1, dlk-1, dop-1, egl-8, pde-3, rimb-1, unc-17, amt-3, bug-1, tmc-1, flp-7, daf-37, unc-7, mec-4, cha-1, npr-18, dyn-1, dop-5, unc-13, ida-1, ptl-1, unc-36,
ser-3, klu-1, gcy-7, unc-103, ace-2, unc-77, lgc-50, gpcp-1, lgc-58, syd-1, gbb-1, abts-3, flp-9, gap-1, twk-7, dop-3, madf-9, ubc-21, sta-1, unc-104, egl-36, ncr-1, unc-49, gpa-3, cfi-1,
kcnl-2, acr-5, unc-43, tbc-16, zfh-2, pkc-1, cmk-1, trp-1, egl-4, K11H12.9, cal-4, unc-79, rbf-1, cab-1, pde-4, unc-25, pde-6, pde-1, dgk-1, nhr-6, cccp-1, mgl-3, ncx-4, unc-58, nca-2,
flp-18, qui-1, trk-1, gcy-15, ubc-17, plc-1, sbt-1, gbb-2, rab-3, eat-4, egl-2, mef-2, F10E7.9, hif-1, mca-3, gpa-7, slo-1, odr-10, unc-16, ckr-2, glr-3, unc-73, unc-53, gpa-2, lgc-56,
unc-41, F21D12.3, gar-2, lin-2, aex-3, ceh-18, twk-17, kin-2, gar-1, tax-6, egl-3, gnrr-4, cho-1, lron-14, ser-4, ptp-3, twk-39, daf-5, ceh-24, dop-2, unc-14, trp-2, unc-31, olrn-1, F54C9.7
